Organism: Homo sapiens
Source: ChEA3, GTEx co-expression library
Content: the 300 genes whose expression follows the factor's most closely across GTEx samples

Co-expressed genes (300):
EPIST, PAX9, S100A14, KRT13, ZNF185, S100A16, IL1RN, TPRXL, TMPRSS11BNL, TTC22, MAB21L4, CYSRT1, CSTA, MUC21, PRSS27, VSIG10L, RHCG, CSTB, BARX2, SERPINB13, DSC2, GBP6, DSG3, KRT4, FTLP10,
ADH7, DSG1-AS1, SACK1A, TGM1, PADI1, SPRR3, CRABP2, RNF223, TTC9, RAET1L, CRYBG2, NMU, TMPRSS11B, A2ML1, MAL, OTOP3, CRNN, TGM3, RIPK4, TMEM40, PPL, RABGGTA, KLK13, CNFN, ENDOU,
MALL, MPZL2, TMEM184A, ANXA1, CAPN14, LINC02487, FABP5, GJB2, EPHA2, FUT6, SPRR1A, GPR78, TTLL12, SMAGP, EPHA1, TMPRSS11A, EVPLL, TXNDC17, RAET1E, TMPRSS11E, CIMAP2, KLK10, ZDHHC13, CYP4F29P, TRIM16,
CALML3, ECM1, UGT1A7, S100A2, GIPC1, EMP1, FUT3, ESPL1, KRT78, CAPN1, NIBAN2, TXN, TBX6, GRHL3, LINC02178, LYPD2, ERO1A, RAB10, TMPRSS11D, USH1G, PRSS22, GSTP1, RHOD, ABTB3, DYNAP,
CRCT1, TMPRSS4, DMRTA2, CYP4F35P, MAL2, NAA20, PTK6, RAB25, LY6D, SACK1H, FALEC, SPRR2A, KLK12, RAET1G, VPS4B, FGFBP1, TMPRSS11GP, SPINK5, EDAR, SIM2, RNF222, LINC00958, EPS8L1, LINC00330, SOX15,
CRYBG1, EPGN, IL12A-AS1, FAM135A, CLIC3, CLCA2, MEAK7, EHF, AQP3, TMOD3, LINC01269, C6orf132, LINC02538, IQANK1, HES2, RNF224, TACSTD2, LINC02323, SERPINB3, PLEKHM1, N4BP3, KRT16P3, FBXW10B, ALDH3A1, PLD2,
GNA15, ANKRD20A11P, TMPRSS11F, ZBTB7C, GJB6, FABP12, TMEM79, SAMD5, CASTOR1, PPP4R1, PROM2, LPAR5, EVPL, FAM110C, C1orf116, CD164L2, RHOV, SPINK7, GRPEL2, FOXI2, IL36A, LAD1, SFN, RCOR1, GRHL1,
PYM1, SPRR1B, NCCRP1, S100A8, IVL, SAMD9, SERPINB2, PRDM1, USP6NL, SCEL, HOXB1, GID8, RELCH, NHERF1, OR7E14P, DHRS1, CDCP1, PRRG4, NLRX1, CBR3, SLK, CCDC120, TP53I3, SERPINB1, ARK2N,
THSD4, IGFL1, C19orf33, FZD10, KRT6A, CLCA3P, OR7E91P, THOC3, SH3GL1, ZNF860, GOLGA2P7, ANAPC7, LYPD3, BMAL2, MSGN1, ACOX3, GDPD3, SEMA4B, KRT15, DTX2, SULT2B1, ZSWIM4, RBBP8NL, C15orf62, EPS8L2,
SLC7A1, RAP2B, ZNF562, SCRIB, PHACTR4, CPNE3, PLEKHN1, DUOXA1, CDKN2B, PGM2, SOWAHC, TVP23B, ESRP2, LINC01873, MAST4, EYA2, TUBA1C, NFE2L2, ADGRF1, SPRR2D, SPINT1, S100A10, DIAPH2-AS1, FAM25A, PKP3,
TP53AIP1, DBNL, TPRG1, NECTIN1, RNF225, UPK3BL1, MAB21L3, ATG9B, GPR87, RHBDL2, NAGK, SCEL-AS1, HCG22, ARF6, IGSF3, PIGN, TICAM1, ZNRF1, NUAK2, GPR157, KRT6C, ZDHHC5, GRB7, MIR205HG, MGST2,
KRT5, TICRR, ZNF431, KRT6B, ABHD17C, DAPP1, P2RY1, SEC24C, FMO9P, SDCBP2, RARG, NPEPPS, SIRT7, KLK11, CSTF2, RASAL1, ZNF426, ZBTB5, SNX31, SLURP1, PADI3, PPP2R2A, MROH6, LRATD2, ARL4D

Transcription factor: PITX1 (paired like homeodomain 1)
